Organism: Homo sapiens
Source: Harmonizome dataset Pathway Commons Protein-Protein Interactions
Set type: interacting protein
Association: protein-protein associations from low-throughput or high-throughput protein-protein interaction data
Measurement: association by data aggregation

Genes (7):
- CDK2 (cyclin dependent kinase 2)
- UBC (ubiquitin C)
- IQGAP1 (IQ motif containing GTPase activating protein 1)
- SELL (selectin L)
- NHERF2 (NHERF family PDZ scaffold protein 2)
- SELE (selectin E)
- HNF4A (hepatocyte nuclear factor 4 alpha)

Set: PODXL
podocalyxin-like. This gene encodes a member of the sialomucin protein family. The encoded protein was originally identified as an important component of glomerular podocytes. Podocytes are highly differentiated epithelial cells with interdigitating foot processes covering the outer aspect of the glomerular basement membrane. Other biological activities of the encoded protein include: binding in a membrane protein complex with Na+/H+ exchanger regulatory factor to intracellular cytoskeletal elements, playing a role in hematopoetic cell differentiation, and being expressed in vascular endothelium cells and binding to L-selectin. [provided by RefSeq, Jul 2008] (NCBI Entrez Gene Database, 5420)
Link: http://www.ncbi.nlm.nih.gov/gene/5420
